alpha-D-xyloside xylohydrolase activity
Escherichia coli K-12, Gene Ontology annotations

Catalysis of the hydrolysis of terminal, non-reducing alpha-D-xylose residues with release of alpha-D-xylose.

Identifier: GO:0061634
Parent terms: is a hydrolase activity, hydrolyzing O-glycosyl compounds
Aspect: molecular function
Evidence codes: IEA electronic annotation

Genes annotated directly (1):
- yicI (alpha-D-xyloside xylohydrolase): enables, IEA
